# Abnormal response to glucagon stimulation test

Organism: Homo sapiens
Source: Human Phenotype Ontology gene annotations

An anomalous response to the glucagon stimulation test, which like the insulin tolerance test (ITT) stimulates the release of both adrenocorticotropic hormone (ACTH) and growth hormone (GH).

Genes with this phenotype in their diseases (1):
- KCNJ11 (potassium inwardly rectifying channel subfamily J member 11): Autosomal recessive hyperinsulinism due to Kir6.2 deficiency (ORPHA:79644, very frequent)

Further genes annotated to more specific terms (4):
- MED12 (mediator complex subunit 12)
- ABCC8 (ATP binding cassette subfamily C member 8)
- HNF1A (HNF1 homeobox A)
- UCP2 (uncoupling protein 2)

Identifier: HP:0031080
Parent terms: is a Abnormal response to endocrine stimulation test
Child terms with annotated genes: Impaired growth-hormone response to glucagon stimulation test (1); Excessive insulin response to glucagon test (4)
